stress fiber assembly
Xenopus tropicalis, Gene Ontology annotations

The aggregation, arrangement and bonding together of a set of components to form a stress fiber. A stress fiber is a contractile actin filament bundle that consists of short actin filaments with alternating polarity.

Identifier: GO:0043149
Parent terms: is a contractile actin filament bundle assembly; is a actomyosin structure organization
Aspect: biological process
Evidence codes: IBA biological aspect of ancestor; ISS sequence or structural similarity

Genes annotated directly (2):
- cul3 (cullin 3): acts upstream of or within, ISS
- tnfaip1 (TNF alpha induced protein 1): acts upstream of or within, ISS

Genes annotated directly: involved in, IBA (4):
fam171a1, phactr1, rhoa, itgb5
